MP:0003982 increased cholesterol level
Mus musculus, Enrichr library MGI Mammalian Phenotype 2017

Set type: genes associated with a phenotype

Genes (25):
Abca12 Abcb11 Abcg1 Adgrf5 Apobec1 Apoc1 AQP12A Cyp27a1 Ddit3 Flg Hnf1a Ilkap Lama2 Lcat Ldlr Lep Lpin1 Lpl Lrp5 Lrp6 Neu4 Npc2 Pctp Pla2g6 Terf2ip
